Disease: Subcortical Band Heterotopia, X-Linked
Species: Homo sapiens
Database: Rat Genome Database disease ontology annotations
Identifier: DOID:9008552
Parent terms: is a subcortical band heterotopia
Evidence codes: IAGP association of genotype and phenotype; ISO sequence orthology

Genes annotated directly (1):
- DCX (doublecortin): IAGP PMID:19050731; IAGP PMID:9618162; ISO PMID:19098909
